GO term: (3S)-3-hydroxyacyl-CoA dehydrogenase (NAD+) activity
Species: Candida albicans SC5314
Database: Gene Ontology annotations
Description: Catalysis of the reaction: a (3S)-3-hydroxyacyl-CoA + NAD+ = a 3-oxoacyl-CoA + NADH + H+.
Identifier: GO:0003857
Parent terms: is a oxidoreductase activity, acting on the CH-OH group of donors, NAD or NADP as acceptor
Aspect: molecular function
Evidence codes: IBA biological aspect of ancestor

Genes annotated directly (1):
- FOX2 (bifunctional hydroxyacyl-CoA dehydrogenase/enoyl-CoA hydratase): enables, IBA
